# Fetal Development-L2-Eye-Skeletal Muscle Cells

Organism: Homo sapiens
Source: Enrichr library Azimuth 2023
Set type: marker genes of a cell type
Resource: https://azimuth.hubmapconsortium.org/

Genes (9):
- TNNT1 (troponin T1, slow skeletal type)
- BARX2 (BARX homeobox 2)
- CRYBA1 (crystallin beta A1)
- NEB (nebulin)
- DACH1 (dachshund family transcription factor 1)
- CRYBB2 (crystallin beta B2)
- MYL1 (myosin light chain 1)
- DUSP13B (dual specificity phosphatase 13B)
- MYH3 (myosin heavy chain 3)
